Organism: Homo sapiens
Source: miEAA, NPInter mature

microRNAs (26):
- hsa-miR-1248
- hsa-miR-125a-3p
- hsa-miR-125b-1-3p
- hsa-miR-1281
- hsa-miR-1305
- hsa-miR-190a-5p
- hsa-miR-190b-5p
- hsa-miR-19b-1-5p
- hsa-miR-21-3p
- hsa-miR-216a-3p
- hsa-miR-296-3p
- hsa-miR-3120-3p
- hsa-miR-3121-3p
- hsa-miR-421
- hsa-miR-4308
- hsa-miR-4319
- hsa-miR-4324
- hsa-miR-454-3p
- hsa-miR-495-3p
- hsa-miR-499a-3p
- hsa-miR-5688
- hsa-miR-590-3p
- hsa-miR-629-3p
- hsa-miR-670-3p
- hsa-miR-718
- hsa-miR-877-3p

microRNA set: MRPL30
